hsa-miR-223
Homo sapiens, Harmonizome dataset TargetScan Predicted Nonconserved microRNA Targets

Link: http://www.targetscan.org/cgi-bin/targetscan/vert_70/targetscan.cgi?mirg=hsa-miR-223
Set type: microRNA
Association: target gene-microRNA associations predicted using nonconserved miRNA seed sequences
Measurement: association by computational motif search

Genes (252):
SP3 MARCHF10 MINDY3 HARBI1 EBNA1BP2 MPP7 LRRC34 MAEL PKP4 C18orf54 ARMCX2 DTX4 TBC1D12 CLDN8 SLC35G2 IFIH1 ARHGEF38 DSCAML1 ZBTB42 MTSS1 RANBP3L TIGD7 FEZ2 MANBAL FBXW2
ALDOB MRPS17 RSBN1L ANKS1B C5orf34 GTPBP8 CCDC74B SV2B CLEC14A SPINK13 TMEM143 MX1 CCDC74A SLC7A8 PAX9 SLC2A11 ZNF500 GPR34 SLC39A14 DNAJB13 NAMPT CCNDBP1 THOC3 KL CAPRIN1
RWDD2A TUBA1B BRINP1 HAUS6 USP40 KDM4E DUSP10 BAG2 TWF1 WDR64 MXRA5 NXF1 EXOC3-AS1 HAPLN1 LAMB1 DDI1 NUDT12 ACTA1 SMAD1 POLI AKAP10 TCAF1 LOC401052 PRELID3B FKBP5
PCGF3 RNF145 MYO5B KIFBP PGM2 CDKN2AIP CYB5A MTRFR PTPN2 SLC11A2 ZNF365 SNX6 CDC27 KPNA3 LIN54 TBC1D10A SIAH1 ARL13B CXADR FAM13C TRMT2B MCF2L MRFAP1L1 GPX8 FAM120AOS
CTNNA2 MTM1 RTL4 RERG C6orf136 TSPAN6 RWDD1 ZBTB40 CFAP161 RAB3GAP1 MED11 ZKSCAN5 SYT1 GUCY1A1 SYNRG GREB1 GMFB SEPTIN2 PEX3 PIGH ECT2 CDH9 SCAMP3 KLRD1 UBR1
RALA CEP72 SLC4A5 XRRA1 APC PCDH20 ATP11A SMAP1 CD164 GAN ZXDA PAX6 REEP1 MDK GLI3 LRIG1 HIKESHI TARDBP CPAP KCNC1 HOOK1 RTL3 ROR2 SEM1 CEACAM7
HEY2 PRSS57 SEH1L P2RY12 INO80D PIGN SRP54 CDH11 ARPC5L GDPD1 CFAP184 NEFH CEACAM5 GPR17 EPHA3 SMIM15 ANXA6 POLR1F CD36 USP49 CCKBR ELL3 NPY1R CLMN NAIF1
WWP2 TMTC4 DBT RASSF6 PRP4K KLRC4 CSNK1A1L FOXQ1 TRMT61B KCTD9 TMEM132E-DT PRL ENTPD5 NDNF ZBTB4 HAUS2 ABCD4 ZNF200 ANKRD10 ANKS6 TMED7 SLC41A2 KBTBD4 PNP FBXO48
CD44 POLE3 POLR3G SANBR NOTCH2 PAIP1 C11orf58 FUT8 NCAM2 SLC25A43 GARIN2 OGN ZNF555 STEAP2 ADAMTS15 DIPK1A TTC9 INHBB PHF20L1 AKAP6 CAPN14 SDHC C11orf87 SLC16A14 ALCAM
SGMS2 GUF1 CNOT6L GABRB3 RANBP2 PCMT1 DERL1 OGFOD1 DAGLB GRAMD1C ZNF326 ERLEC1 CLLU1-AS1 PPDPFL CMPK1 ETFB RBPJ C9orf57 PURB LAPTM5 MARCHF3 CSNK1A1 ZNF48 KAT6A CRYBG1
POT1 ABCB1
